GO term: male meiosis chromosome segregation
Species: Bos taurus
Database: Gene Ontology annotations
Description: The cell cycle process in which genetic material, in the form of chromosomes, is organized and then physically separated and apportioned to two or more sets during the meiotic cell cycle in a male.
Identifier: GO:0007060
Parent terms: is a meiotic chromosome segregation; part of male meiotic nuclear division
Child terms with annotated genes: male meiosis chromosome separation (1)
Aspect: biological process
Evidence codes: IBA biological aspect of ancestor

Genes annotated directly (1):
- TEX11 (testis expressed 11): involved in, IBA

Further genes annotated to more specific terms (1):
M1AP
